Colletotrichum higginsianum IMI 349063: curated Gene Ontology annotations
Source: UniProt-GOA
Evidence codes: EXP inferred from experiment; IDA direct assay; IMP mutant phenotype; IPI physical interaction; ISS sequence or structural similarity

endosome membrane (cellular component, GO:0010008)
- ATG24 (Sorting nexin-4): located in, ISS

extracellular region (cellular component, GO:0005576)
- ELP2 (Secreted LysM effector ELP2): located in, EXP PMID:27174033
- ELP1 (Secreted LysM effector ELP1): located in, EXP PMID:27174033

lipid droplet (cellular component, GO:0005811)
- ATG24: located in, IDA PMID:35835849

mitochondrial prohibitin complex (cellular component, GO:0035632)
- PHB2 (Prohibitin-2): part of, IPI with UniProtKB:H1VPS8 PMID:35835849
- PHB1 (Prohibitin-1): part of, IPI with UniProtKB:H1VAN0 PMID:35835849

mitochondrion (cellular component, GO:0005739)
- ATG24: located in, IDA PMID:35835849
- PHB2: located in, IDA PMID:35835849
- PHB1: located in, IDA PMID:35835849

phagophore assembly site membrane (cellular component, GO:0034045)
- ATG24: located in, ISS

vacuolar membrane (cellular component, GO:0005774)
- ATG8 (Autophagy-related protein 8): located in, ISS

mitophagy (biological process, GO:0000423)
- ATG8: involved in, IMP PMID:35835849
- ATG24: involved in, IMP PMID:35835849
- PHB2: involved in, IMP PMID:35835849
- PHB1: involved in, IMP PMID:35835849

(2E,6E)-farnesyl diphosphate synthase activity (molecular function, GO:0004337)
- dpchD (Geranylgeranyl pyrophosphate synthase dpchD): enables, ISS

dimethylallyltranstransferase activity (molecular function, GO:0004161)
- dpchD: enables, ISS

geranylgeranyl diphosphate synthase activity (molecular function, GO:0004311)
- dpchD: enables, ISS

protein binding (molecular function, GO:0005515)
- ATG24: enables, IPI with UniProtKB:H1VAN0 PMID:35835849; enables, IPI with UniProtKB:H1VPS8 PMID:35835849
- PHB2: enables, IPI with UniProtKB:A0A1B7YDZ4 PMID:35835849
- PHB1: enables, IPI with UniProtKB:A0A1B7YDZ4 PMID:35835849
